Organism: Homo sapiens
Source: Harmonizome dataset GeneRIF Biological Term Annotations
Set type: biological term
Association: gene-biological term associations from literature-supported statements describing functions of genes
Measurement: association by literature curation

Genes (55):
- ADRA2C (adrenoceptor alpha 2C)
- ANKK1 (ankyrin repeat and kinase domain containing 1)
- APOE (apolipoprotein E)
- ATP7B (ATPase copper transporting beta)
- BDNF (brain derived neurotrophic factor)
- CD244 (CD244 molecule)
- CDH11 (cadherin 11)
- CHRNA7 (cholinergic receptor nicotinic alpha 7 subunit)
- CNTNAP2 (contactin associated protein 2)
- COMT (catechol-O-methyltransferase)
- CRP (C-reactive protein)
- DISC1 (DISC1 scaffold protein)
- DIXDC1 (DIX domain containing 1)
- DRD2 (dopamine receptor D2)
- DRD3 (dopamine receptor D3)
- EGFR (epidermal growth factor receptor)
- ETNPPL (ethanolamine-phosphate phospho-lyase)
- FMR1 (fragile X messenger ribonucleoprotein 1)
- GABRB2 (gamma-aminobutyric acid type A receptor subunit beta2)
- GBA1 (glucosylceramidase beta 1)
- GDNF (glial cell derived neurotrophic factor)
- GPHN (gephyrin)
- HSF1 (heat shock transcription factor 1)
- HTR1A (5-hydroxytryptamine receptor 1A)
- HTR1B (5-hydroxytryptamine receptor 1B)
- HTR2A (5-hydroxytryptamine receptor 2A)
- HTR2C (5-hydroxytryptamine receptor 2C)
- IFNA1 (interferon alpha 1)
- IGF1R (insulin like growth factor 1 receptor)
- IL1RN (interleukin 1 receptor antagonist)
- LZTS3 (leucine zipper tumor suppressor family member 3)
- MAP2K1 (mitogen-activated protein kinase kinase 1)
- MAPT (microtubule associated protein tau)
- MECP2 (methyl-CpG binding protein 2)
- MMP9 (matrix metallopeptidase 9)
- NLGN4X (neuroligin 4 X-linked)
- NRXN1 (neurexin 1)
- NTRK3 (neurotrophic receptor tyrosine kinase 3)
- PCDH11Y (protocadherin 11 Y-linked)
- PRND (prion like protein doppel)
- SEPTIN2 (septin 2)
- SERPINE1 (serpin family E member 1)
- SHANK3 (SH3 and multiple ankyrin repeat domains 3)
- SLC6A3 (solute carrier family 6 member 3)
- SLC6A4 (solute carrier family 6 member 4)
- SLEB3 (systemic lupus erythematosus susceptibility 3)
- TCF4 (transcription factor 4)
- TCN2 (transcobalamin 2)
- TLR4 (toll like receptor 4)
- TNFSF13 (TNF superfamily member 13)
- TNFSF13B (TNF superfamily member 13b)
- TPH2 (tryptophan hydroxylase 2)
- TPI1 (triosephosphate isomerase 1)
- TSN (translin)
- WDR45 (WD repeat domain 45)

Gene list: neuropsychiatric
